Relations of Homo sapiens MED26 in MSigDB transcription factor motif sets, through Pathway Commons

MED26 has its expression controlled by ESRRA; ETS1; ETS2; ETV7; GABPA; GABPB2; GATA1; GATA3; GTF3A; LEF1; MEIS1; MYB; NRF1; RXRA; RXRB; SF1; SP1; TCF3; VDR; ZEB1.